Organism: Mus musculus
Source: Alliance of Genome Resources curated wild-type expression (part 3 of 3)
Aspect: anatomical structure
Further genes annotated only to more specific terms: 1064

Genes expressed here, continued:
- Mrpl54: (TS11, RT-PCR) PMID:32987154
- Tpbpa: (TS23, RNA in situ) PMID:3215514; (TS17, northern) PMID:11829493; 25 more
- Fabp3 (fatty acid binding protein 3, muscle and heart): (TS23, western) PMID:25122651; (TS26, RT-PCR) PMID:25122651; 4 more
- Mrpl9 (mitochondrial ribosomal protein L9): (TS11, RT-PCR) PMID:32987154
- C1qbp: (TS11, RT-PCR) PMID:9811942
- Igfbp1 (insulin-like growth factor binding protein 1): (TS17, RT-PCR) PMID:30301918
- Hsp90aa1: (TS17, RNA in situ) PMID:10654595
- Mrps31: (TS11, RT-PCR) PMID:32987154
- Ppfia4: (TS23, RNA in situ) PMID:21267068
- Mas1 (MAS1 proto-oncogene, G protein-coupled receptor): (TS20, RT-PCR) PMID:25249154; (TS15, RT-PCR) PMID:25249154; 6 more
- Pagr1a: (TS12, RNA in situ) PMID:24633704; (TS08, RNA in situ) PMID:24633704
- Fabp5 (fatty acid binding protein 5, epidermal): (TS19, western) PMID:25122651; (TS26, RT-PCR) PMID:25122651; 5 more
- Mir465: (TS11, RT-PCR) PMID:35677715
- Mrpl3: (TS09, RT-PCR); (TS11, RT-PCR) PMID:32987154; 2 more
- Amn: (TS13, RNA in situ) PMID:11279523
- Timp3: (TS21, northern) PMID:9285822; (TS24, northern) PMID:9285822; 7 more
- Pdgfb: (TS23, RNase protection) PMID:2155144; (TS11, RNase protection) PMID:2155144; 3 more
- Dnmt1: (TS26, RT-PCR) PMID:21233130
- Mrpl50: (TS11, RT-PCR) PMID:9811942; (TS11, RT-PCR) PMID:32987154
- Prl2c5 (prolactin family 2, subfamily c, member 5): (TS22, northern) PMID:18662396; (TS26, northern) PMID:18662396; 11 more
- Bmi1 (Bmi1 proto-oncogene, polycomb ring finger): (TS23, RNA in situ) PMID:21267068
- Aasdhppt: (TS09, RT-PCR); (TS11, RT-PCR)
- Pdcd11: (TS06, knock-in reporter) PMID:26142281
- Tet3 (tet methylcytosine dioxygenase 3): (TS26, RT-PCR) PMID:29108636; (TS22, RT-PCR) PMID:29108636; 1 more
- Spp1 (secreted phosphoprotein 1): (TS19, immunohistochemistry) PMID:40544540
- Il23a: (TS08, RT-PCR) PMID:12646495; (TS06, RT-PCR) PMID:12646495
- Stat5a: (TS23, western) PMID:26764350
- Dlx3: (TS17, RT-PCR) PMID:27965054; (TS15, RT-PCR) PMID:21238448; 1 more
- Glrx3 (glutaredoxin 3): (TS09, RT-PCR); (TS11, RT-PCR)
- Cobll1: (TS11, RNA in situ) PMID:14512015; (TS13, RNA in situ) PMID:14512015
- Zfp423: (TS13, RNA in situ) PMID:15048087
- Dppa5a: (TS19, RT-PCR) PMID:19433082; (TS21, RT-PCR) PMID:19433082
- Flt4: (TS18, RT-PCR) PMID:30718289
- Htt: (TS12, RNA in situ) PMID:9502734; (TS11, RNA in situ) PMID:9246489; 2 more
- Fgf1: (TS21, northern) PMID:2318343
- Crb3: (TS15, RT-PCR) PMID:30718289
- Rgs5: (TS15, RT-PCR) PMID:22987638
- Gjb2 (gap junction protein, beta 2): (TS17, RT-PCR) PMID:27965054; (TS07, nuclease S1) PMID:2060697; 3 more
- Mcrs1: (TS09, RT-PCR); (TS11, RT-PCR)
- Mrpl15: (TS11, RT-PCR) PMID:32987154
- Spg21: (TS11, RT-PCR) PMID:9811942
- Rfng: (TS11, knock-in reporter) PMID:19479951
- Tfrc: (TS17, western) PMID:40468068
- Dkc1: (TS17, RNA in situ) PMID:10903840
- Smad2: (TS09, immunohistochemistry) PMID:12799085; (TS09, RT-PCR) PMID:10030593; 8 more
- Trp53: (TS17, RNA in situ) PMID:1821855
- Wdfy1: (TS20, RT-PCR) PMID:19228596
- Cdin1: (TS11, RT-PCR); (TS09, RT-PCR)
- D5Wsu148e: (TS11, RT-PCR) PMID:9811942
- Ctsz: (TS11, RT-PCR) PMID:9811942
- Pofut2: (TS11, knock-in reporter) PMID:20637190
- Nid2: (TS11, RNA in situ) PMID:15895400; (TS11, immunohistochemistry) PMID:12243745; 1 more
- Zmym6: (TS11, RT-PCR) PMID:9811942
- Clec3b: (TS20, RT-PCR) PMID:9705231; (TS23, RT-PCR) PMID:9705231
- Ccr2: (TS20, RNase protection) PMID:10479460
- Galnt2: (TS11, RNA in situ) PMID:11159923
- Slc16a10 (solute carrier family 16 (monocarboxylic acid transporters), member 10): (TS26, RT-PCR) PMID:23696569; (TS25, RT-PCR) PMID:23696569
- Zc3h4: (TS11, RT-PCR)
- Arc: (TS11, RNA in situ) PMID:10727859; (TS09, RNA in situ) PMID:10727859; 1 more
- Hlx: (TS20, RNase protection) PMID:1672660
- Eng (endoglin): (TS17, RT-PCR) PMID:27965054
- Dagla: (TS19, RT-PCR) PMID:20837524; (TS21, RT-PCR) PMID:20837524
- Ggnbp2: (TS23, RT-PCR) PMID:26764350; (TS23, western) PMID:26764350
- Ezh2: (TS13, immunohistochemistry) PMID:21630475
- Ada: (TS15, immunohistochemistry) PMID:9272950; (TS15, RT-PCR) PMID:16287860
- Prl3d3: (TS15, northern) PMID:18662396; (TS17, northern) PMID:18662396; 2 more
- Nos2: (TS22, RT-PCR) PMID:10333363; (TS20, northern) PMID:10333363; 8 more
- Comt (catechol-O-methyltransferase): (TS11, RT-PCR) PMID:9811942
- Agpat3: (TS15, RNA in situ) PMID:12466855
- Klf1 (Kruppel-like transcription factor 1 (erythroid)): (TS17, northern) PMID:9545245
- Mir465c-2: (TS11, RT-PCR) PMID:35677715
- Gbx1: (TS13, RNA in situ) PMID:12799077
- Cops7b: (TS11, RT-PCR) PMID:9811942
- Gja1: (TS17, RT-PCR) PMID:30301918; (TS11, northern) PMID:8395450; 4 more
- Mdk (midkine): (TS19, northern) PMID:3355557; (TS21, northern) PMID:3355557; 1 more
- Twist1: (TS10, RNA in situ) PMID:7547472; (TS26, western) PMID:37144865; 12 more
- Ran (RAN, member RAS oncogene family): (TS11, RNA in situ) PMID:11900983
- Ednrb: (TS22, RT-PCR) PMID:28067313
- Tfap2c: (TS13, RNA in situ) PMID:8808408; (TS10, RNA in situ) PMID:8808408
- Itga4: (TS11, RT-PCR) PMID:9916011; (TS17, RT-PCR) PMID:27965054; 4 more
- Ptk7 (PTK7 protein tyrosine kinase 7): (TS25, northern) PMID:15019986
- Prl7a2: (TS23, northern) PMID:18662396; (TS21, northern) PMID:18662396; 14 more
- Hspg2: (TS11, immunohistochemistry) PMID:15895400; (TS11, RNA in situ) PMID:15895400
- Gjb5: (TS07, RNA in situ) PMID:17302988
- Hnrnpc: (TS11, RT-PCR) PMID:9811942
- Mrpl45: (TS11, RT-PCR) PMID:32987154
- Mrps16: (TS11, RT-PCR) PMID:32987154
- Mrps9: (TS11, RT-PCR) PMID:32987154
- Nek7: (TS20, northern) PMID:10964517
- Asb4: (TS17, RT-PCR) PMID:20168089; (TS22, RT-PCR) PMID:20168089
- Peg12: (TS16, RT-PCR) PMID:11779183
- Efhd2: (TS11, RT-PCR) PMID:9811942
- Rdh1: (TS17, RNA in situ) PMID:11562362; (TS11, RNA in situ) PMID:11562362; 1 more
- Icam1 (intercellular adhesion molecule 1): (TS22, RT-PCR) PMID:7542216; (TS19, RT-PCR) PMID:7542216
- Ly6e: (TS11, RT-PCR) PMID:28679758
- Ctsr: (TS19, northern) PMID:11829493; (TS17, northern) PMID:11829493; 4 more
- Pknox1: (TS11, RT-PCR) PMID:9811942
- Col4a1: (TS11, RNA in situ) PMID:15895400; (TS17, immunohistochemistry) PMID:14998921; 1 more
- Nf2: (TS14, western) PMID:8930405
- Cdx2: (TS20, RT-PCR) PMID:19228596; (TS17, RT-PCR) PMID:27965054; 4 more
- Dkkl1: (TS15, RT-PCR) PMID:19596312; (TS20, RT-PCR) PMID:19596312
- Aff1: (TS15, RNA in situ) PMID:9365243
- Dlk1: (TS15, RT-PCR) PMID:23085235; (TS26, RT-PCR) PMID:21233130; 5 more
- Prim1: (TS09, RT-PCR); (TS11, RT-PCR)
- Dnmt3l: (TS13, RNA in situ) PMID:11934864; (TS26, RT-PCR) PMID:21233130
- Mrpl20: (TS11, RT-PCR) PMID:32987154
- Rcor1: (TS11, RT-PCR) PMID:9811942
- Vcam1: (TS19, RT-PCR) PMID:7542216; (TS14, immunohistochemistry) PMID:30718289; 9 more
- Pepf: (TS22, northern) PMID:11566730; (TS25, northern) PMID:11566730; 7 more
- Xpr1: (TS26, RT-PCR) PMID:31498925; (TS23, RT-PCR) PMID:31498925; 1 more
- Mir434: (TS24, RT-PCR) PMID:26138477
- Ext2: (TS13, RNA in situ) PMID:10878610
- Nfe2l1: (TS11, RNA in situ) PMID:11025215
- Imp4: (TS11, RT-PCR) PMID:9811942
- Ube3a: (TS26, RT-PCR) PMID:21233130
- Mrpl47: (TS11, RT-PCR) PMID:32987154
- Mab21l2: (TS21, RNA in situ) PMID:10495284; (TS18, RNA in situ) PMID:10495284; 1 more
- Dnmt3b: (TS26, RT-PCR) PMID:21233130
- Pdgfrb: (TS09, RNase protection) PMID:2155144; (TS15, RT-PCR) PMID:30718289; 3 more
- Snap91: (TS23, RNA in situ) PMID:21267068
- Slc38a4: (TS19, RT-PCR) PMID:31570606; (TS25, RT-PCR) PMID:18845627; 10 more
- Gab1: (TS15, RT-PCR) PMID:30718289
- Gzmb: (TS20, RT-PCR) PMID:19228596
- Prl8a6: (TS23, northern) PMID:18662396; (TS20, northern) PMID:18662396; 7 more
- Cldn4: (TS10, RNA in situ) PMID:18973680; (TS11, RNA in situ) PMID:18973680
- Mepce: (TS09, RT-PCR); (TS11, RT-PCR) PMID:9811942; 1 more
- Sparc: (TS19, immunohistochemistry) PMID:40544540
- Rpain: (TS11, RT-PCR); (TS09, RT-PCR)
- Lif (leukemia inhibitory factor): (TS25, western) PMID:34350170; (TS22, RNase protection) PMID:7689430; 5 more
- Slc16a2: (TS25, RT-PCR) PMID:23696569
- Surf6: (TS11, RT-PCR) PMID:9811942
- Mrpl49: (TS11, RT-PCR) PMID:32987154
- Trpm6: (TS06, northern) PMID:19692351; (TS09, northern) PMID:19692351; 1 more
- Shmt2: (TS21, western) PMID:29323231; (TS19, western) PMID:29323231; 1 more
- Liph: (TS11, RT-PCR) PMID:9811942
- Rhox6: (TS24, northern) PMID:9511757; (TS23, northern) PMID:9511757; 7 more
- Furin (furin, paired basic amino acid cleaving enzyme): (TS12, RNA in situ) PMID:9811571; (TS11, RNA in situ) PMID:9811571
- Epo: (TS10, immunohistochemistry)
- Stat2: (TS23, western) PMID:26764350
- Ace2: (TS13, RT-PCR) PMID:25249154; (TS17, RT-PCR) PMID:25249154; 6 more
- Sos1: (TS17, western) PMID:10675333
- Cd36: (TS26, RT-PCR) PMID:25122651; (TS23, RT-PCR) PMID:25122651
- Mcam: (TS25, RT-PCR) PMID:38269113; (TS23, RT-PCR) PMID:38269113; 4 more
- Eem1: (TS23, immunohistochemistry) PMID:10822273; (TS16, immunohistochemistry) PMID:10822273; 1 more
- Synj2bp: (TS11, RT-PCR) PMID:9811942
- Bcs1l: (TS10, immunohistochemistry) PMID:17049929; (TS14, immunohistochemistry) PMID:17049929
- Bmp5: (TS14, RNA in situ) PMID:10079236
- Cdkn1c: (TS18, RT-PCR) PMID:30718289; (TS15, RNA in situ) PMID:21238448; 9 more
- Slc38a1: (TS11, RT-PCR) PMID:31570606; (TS15, RT-PCR) PMID:31570606; 9 more
- Atp2b1: (TS09, RT-PCR); (TS11, RT-PCR)
- Rtcb: (TS11, RT-PCR) PMID:9811942
- Rrp9: (TS11, RT-PCR) PMID:9811942
- Mcm6: (TS11, RT-PCR) PMID:9811942; (TS21, RT-PCR) PMID:19433082; 1 more
- Lactb: (TS11, RT-PCR) PMID:32987154
- Adcy9: (TS11, RT-PCR) PMID:9811942
- Mcm2: (TS19, RT-PCR) PMID:19433082; (TS21, RT-PCR) PMID:19433082
- Smarca4: (TS08, immunohistochemistry) PMID:11231080; (TS14, western) PMID:9843504; 5 more
- Flt1: (TS11, RNA in situ) PMID:8090202; (TS15, RNA in situ) PMID:9285590; 8 more
- Tgfb3: (TS19, RNA in situ) PMID:1723948
- Fn1: (TS10, immunohistochemistry) PMID:376373; (TS12, immunohistochemistry) PMID:376373; 3 more
- Sox2 (SRY (sex determining region Y)-box 2): (TS10, RNA in situ) PMID:10446282; (TS13, RNA in situ) PMID:12514105; 1 more
- Hnf1a: (TS18, RNA in situ) PMID:1685988; (TS20, RNA in situ) PMID:1685988
- Slc27a1 (solute carrier family 27 (fatty acid transporter), member 1): (TS26, RT-PCR) PMID:25122651; (TS23, RT-PCR) PMID:25122651
- Mir127: (TS24, RT-PCR) PMID:26138477
- Nsun5: (TS11, RNA in situ) PMID:23816522
- Gtf2h5: (TS11, RT-PCR) PMID:9811942
- Ctsj: (TS19, northern) PMID:11829493; (TS21, northern) PMID:11829493; 5 more
- Ascl2 (achaete-scute family bHLH transcription factor 2): (TS25, RT-PCR) PMID:23085235; (TS23, RT-PCR) PMID:21238448; 21 more
- Cd81: (TS22, RT-PCR) PMID:20168089; (TS17, RT-PCR) PMID:20168089
- D8Wsu26e: (TS11, RT-PCR) PMID:9811942
- Tbp: (TS22, RT-PCR) PMID:19200403
- Ctla2b: (TS15, northern) PMID:11829493; (TS23, northern) PMID:11829493; 6 more
- Arid5b: (TS10, RNA in situ) PMID:11404092; (TS13, RNA in situ) PMID:11404092
- Mrpl33 (mitochondrial ribosomal protein L33): (TS11, RT-PCR) PMID:32987154
- Hand1: (TS15, RT-PCR) PMID:16287860; (TS22, RT-PCR) PMID:28067313; 9 more
- Ctsl: (TS15, RNase protection) PMID:10600178; (TS26, northern) PMID:11829493; 13 more
- Mrps30: (TS11, RT-PCR) PMID:32987154
- Efemp1: (TS06, northern) PMID:12915309; (TS09, northern) PMID:12915309; 4 more
- Erv3: (TS09, RT-PCR) PMID:25940376
- Kcnq1: (TS15, RT-PCR) PMID:9584186; (TS26, RT-PCR) PMID:21233130
- Wnt7b: (TS06, RNA in situ) PMID:17576136
- Dab2: (TS11, RT-PCR) PMID:9811942
- Daam1: (TS13, RNA in situ) PMID:15533824; (TS11, RNA in situ) PMID:15533824
- Nnat (neuronatin): (TS17, RT-PCR) PMID:20168089; (TS22, RT-PCR) PMID:20168089
- Wtap: (TS11, knock-in reporter) PMID:18224709
- Gcm1: (TS22, RT-PCR) PMID:28067313; (TS13, RNA in situ) PMID:18448564; 10 more
- Usp3: (TS09, RNA in situ) PMID:14613977
- Agt: (TS17, RT-PCR) PMID:25249154; (TS20, RT-PCR) PMID:25249154; 5 more
- Pparg: (TS17, RT-PCR) PMID:27965054; (TS25, RT-PCR) PMID:18845627; 1 more
- Pou3f1: (TS07, RNA in situ) PMID:24929964
- Sarnp: (TS06, knock-in reporter) PMID:26142281
- Bex4: (TS09, RT-PCR) PMID:25940376
- Mrps24: (TS11, RT-PCR) PMID:32987154
- Mrpl21: (TS11, RT-PCR) PMID:32987154; (TS11, RT-PCR) PMID:9811942
- Eif3b: (TS11, RT-PCR) PMID:9811942
- Txnl1: (TS13, RNA in situ) PMID:16438969
- Emilin1: (TS13, RNA in situ) PMID:12475644
- Smox: (TS11, RT-PCR) PMID:18583422; (TS15, RT-PCR) PMID:18583422; 1 more
- Tbx20: (TS19, RNA in situ) PMID:11118890; (TS15, RNA in situ) PMID:11118890; 2 more
- Med10: (TS11, RT-PCR) PMID:9811942
- Tmx2: (TS11, RT-PCR); (TS09, RT-PCR)
- Sox3: (TS10, RNA in situ) PMID:10446282
- Tra2b: (TS11, immunohistochemistry) PMID:20190275; (TS09, immunohistochemistry) PMID:20190275
- Ltbr: (TS17, RT-PCR) PMID:12603600
- Celf1 (CUGBP, Elav-like family member 1): (TS11, RT-PCR) PMID:9811942
- Tead4: (TS09, RNA in situ) PMID:17913785; (TS09, RNA in situ) PMID:8702974
- Nr3c1: (TS26, RT-PCR) PMID:21233130
- Pcsk6: (TS15, RT-PCR) PMID:22987638
- Dnajc2: (TS08, immunohistochemistry) PMID:31230751
- Slc2a1: (TS25, RT-PCR) PMID:18845627; (TS22, RT-PCR) PMID:18845627; 1 more
- Ptgs2: (TS22, western) PMID:36206855; (TS24, western) PMID:36206855; 1 more
- Prl2c2: (TS13, northern) PMID:9808778; (TS13, northern) PMID:18662396; 21 more
- Cherp: (TS11, RT-PCR) PMID:9811942
- Tead2 (TEA domain family member 2): (TS15, RNA in situ) PMID:14613977; (TS13, RNA in situ) PMID:14613977; 5 more
- Kdm1a: (TS09, immunohistochemistry) PMID:26206133; (TS12, knock-in reporter) PMID:20713442; 1 more
- Ren1: (TS24, RT-PCR) PMID:25249154; (TS20, RT-PCR) PMID:25249154; 5 more
- Xist: (TS11, RNA in situ) PMID:38113263; (TS11, RNA in situ) PMID:9298902; 4 more
- Rab11a (RAB11A, member RAS oncogene family): (TS09, RT-PCR); (TS11, RT-PCR)
- Tapbp: (TS11, RT-PCR) PMID:9811942
- Slc11a2: (TS17, western) PMID:40468068
- Hsp90ab1: (TS17, RNA in situ) PMID:10654595; (TS15, RNA in situ) PMID:10654595
- Igfbp4 (insulin-like growth factor binding protein 4): (TS17, RT-PCR) PMID:30301918
- D9Wsu74e: (TS11, RT-PCR) PMID:9811942
- Hectd4: (TS17, RT-PCR) PMID:20168089; (TS22, RT-PCR) PMID:20168089
- Cdh5: (TS15, western) PMID:10207135; (TS15, RT-PCR) PMID:10207135; 2 more
- Prl2a1: (TS15, northern) PMID:18662396; (TS22, RNA in situ) PMID:18662396; 11 more
- Aqp3: (TS21, western) PMID:29626438; (TS24, RT-PCR) PMID:29626438; 3 more
- Sat1: (TS11, RT-PCR) PMID:18583422; (TS13, RT-PCR) PMID:18583422; 1 more
- Wdr1: (TS11, RT-PCR) PMID:9811942
- Lmnb1: (TS19, western) PMID:35476669; (TS26, western) PMID:35476669; 1 more
- Gzmc: (TS20, RT-PCR) PMID:19228596
- Supt6: (TS06, knock-in reporter) PMID:26142281
- Mir465c-1: (TS11, RT-PCR) PMID:35677715
- Spout1: (TS11, RT-PCR) PMID:9811942
- Sftpa1: (TS26, RT-PCR) PMID:26847765
- Washc2 (WASH complex subunit 2): (TS11, RT-PCR) PMID:9811942
- Kat14: (TS11, RT-PCR) PMID:9811942
- Mrpl11: (TS11, RT-PCR) PMID:32987154
- Tet1 (tet methylcytosine dioxygenase 1): (TS26, RT-PCR) PMID:29108636; (TS22, RT-PCR) PMID:29108636; 1 more
- Pigf: (TS17, RT-PCR) PMID:27965054
- Ezr: (TS09, immunohistochemistry) PMID:36989113; (TS08, immunohistochemistry) PMID:36989113
- Nap1l4: (TS11, RT-PCR) PMID:9811942
- Bcl2: (TS18, RT-PCR) PMID:30718289
- Cts6: (TS21, northern) PMID:11829493; (TS26, northern) PMID:11829493; 2 more
- Rpl28: (TS11, RT-PCR) PMID:9811942
- Mrpl51: (TS11, RT-PCR) PMID:32987154
- Pten: (TS23, western) PMID:26764350; (TS10, RNA in situ) PMID:10381580
- Src: (TS23, western) PMID:26764350
- Hdac2: (TS11, RT-PCR) PMID:9811942
- Arid1b: (TS11, RNA in situ) PMID:21647563
- Meg3: (TS25, RT-PCR) PMID:23085235; (TS26, RT-PCR) PMID:21233130; 8 more
- Plet1: (TS17, northern) PMID:15203209; (TS22, RNA in situ) PMID:15203209; 3 more
- Fzd2: (TS20, RT-PCR) PMID:19228596
- Mrpl28: (TS11, RT-PCR) PMID:32987154
- Gtf2ird1: (TS11, knock-in reporter) PMID:17239664; (TS13, immunohistochemistry) PMID:12971990
- Ttc3: (TS14, RNA in situ) PMID:10473140
- Col4a2: (TS17, immunohistochemistry) PMID:14998921
- Nek6: (TS20, northern) PMID:10964517
- Gnasas1: (TS26, RT-PCR) PMID:21233130
- Mapk3: (TS17, western) PMID:16135819; (TS23, western) PMID:26764350
- Nsun7: (TS11, RNA in situ) PMID:23816522
- Cpe: (TS25, RT-PCR) PMID:17177860; (TS19, RT-PCR) PMID:17177860
- Agtr2: (TS24, RT-PCR) PMID:25249154; (TS15, RT-PCR) PMID:25249154; 5 more
- Prl7d1: (TS24, RNA in situ) PMID:18662396; (TS23, northern) PMID:18662396; 12 more
- Pold2: (TS11, RT-PCR); (TS09, RT-PCR)
- Ltbp3: (TS14, RNA in situ) PMID:7730318
- Kars1: (TS11, RT-PCR) PMID:9811942
- Irs1: (TS20, RT-PCR) PMID:19228596
- Mrps26: (TS11, RT-PCR) PMID:32987154
- Mst1r: (TS11, RNA in situ) PMID:10225971
- Vps25: (TS11, RT-PCR) PMID:9811942
- Mrps12: (TS11, RT-PCR) PMID:32987154
- Alg14: (TS09, RT-PCR); (TS11, RT-PCR)
- Rnf128: (TS16, RNA in situ) PMID:12435366; (TS13, RNA in situ) PMID:12435366; 2 more
- Cul7: (TS20, RT-PCR) PMID:19228596
- Mrpl22: (TS09, RT-PCR); (TS11, RT-PCR); 2 more
- Ahnak (AHNAK nucleoprotein): (TS13, immunohistochemistry) PMID:14516657; (TS15, immunohistochemistry) PMID:14516657
- Cts8: (TS25, northern) PMID:11829493; (TS17, northern) PMID:11829493; 7 more
- Rbm20: (TS10, RNA in situ) PMID:35476669
- Sfrp1 (secreted frizzled-related protein 1): (TS08, RNA in situ) PMID:15880404
- Fgf5: (TS08, RNA in situ) PMID:1794311; (TS21, northern) PMID:2318343
- Pla2g5: (TS20, RT-PCR) PMID:39738558
- Hunk: (TS15, RNA in situ) PMID:12466855
- Raf1: (TS23, western) PMID:26764350; (TS24, northern) PMID:1690378
- Lamb1: (TS11, immunohistochemistry) PMID:15895400
- Map4k1 (mitogen-activated protein kinase kinase kinase kinase 1): (TS24, northern) PMID:9003777
- Steap3: (TS17, western) PMID:40468068
- Gzme: (TS20, RT-PCR) PMID:19228596
- Zim3: (TS26, RT-PCR) PMID:21233130
- Fgf3: (TS11, RNA in situ) PMID:10498685
- Vcf1: (TS11, RT-PCR) PMID:9811942
- Pcp4: (TS13, RNA in situ) PMID:12609609
- Calr: (TS25, northern) PMID:9676194; (TS20, northern) PMID:9676194; 3 more
- Mrpl53: (TS11, RT-PCR) PMID:32987154
- Mtpap: (TS09, RT-PCR); (TS11, RT-PCR)
- Peg10: (TS22, RT-PCR) PMID:20168089; (TS25, RT-PCR) PMID:23085235; 8 more
- Esrp1: (TS09, RNA in situ) PMID:35476669; (TS10, RNA in situ) PMID:35476669; 2 more
- Calb1: (TS26, immunohistochemistry) PMID:22407925; (TS26, RT-PCR) PMID:22407925
- Usp9x: (TS11, RNA in situ) PMID:9178254
- Tnfrsf12a: (TS11, northern) PMID:10551889
- Rps6ka6: (TS15, RNA in situ) PMID:12711546
- Mrpl10: (TS11, RT-PCR) PMID:32987154
- Cyp27b1: (TS26, RT-PCR) PMID:23895994
- Vhl (von Hippel-Lindau tumor suppressor): (TS17, RNA in situ) PMID:10654595
- Lama3: (TS15, RT-PCR) PMID:30718289
- Mirc5: (TS15, knock-in reporter) PMID:28935707; (TS08, knock-in reporter) PMID:24630794; 4 more
- Mpzl2: (TS19, RT-PCR) PMID:9585423
- Sms: (TS15, RT-PCR) PMID:18583422; (TS11, RT-PCR) PMID:18583422; 1 more
- Cd24a: (TS20, RT-PCR) PMID:19228596
- Oaz1: (TS13, RT-PCR) PMID:18583422; (TS11, RT-PCR) PMID:18583422; 1 more
- Prl8a2: (TS25, northern) PMID:18662396; (TS26, northern) PMID:9389542; 16 more
- Mrpl39: (TS11, RT-PCR) PMID:32987154
- Grb2: (TS15, RT-PCR) PMID:30718289
- Itgb8: (TS15, RNA in situ) PMID:12050137
- Pmpcb: (TS11, RT-PCR); (TS09, RT-PCR)
- Mlph: (TS11, RT-PCR) PMID:9811942
- Atf4: (TS11, RNA in situ) PMID:11025215
- Agtrap: (TS11, RT-PCR) PMID:9811942
- Itgb1: (TS23, RT-PCR) PMID:9916011; (TS11, RT-PCR) PMID:9916011; 1 more
- Mrpl34: (TS11, RT-PCR) PMID:32987154
- Col6a1: (TS15, RNA in situ) PMID:12466855
- Dock9: (TS11, RT-PCR) PMID:9811942
- Mrps18b: (TS11, RT-PCR) PMID:32987154
- Clic6: (TS15, RNA in situ) PMID:12466855
- Exosc5: (TS11, RT-PCR) PMID:9811942
- Egfr: (TS17, RT-PCR) PMID:27965054
- Pla2g2f: (TS20, RT-PCR) PMID:39738558
- Dbr1: (TS09, RT-PCR); (TS11, RT-PCR)
- Aldh7a1: (TS11, RT-PCR) PMID:9811942
- Prl3d2: (TS13, RNA in situ) PMID:18662396; (TS17, northern) PMID:18662396; 2 more
- Setd1b (SET domain containing 1B): (TS09, knock-in reporter) PMID:24550110; (TS13, knock-in reporter) PMID:24550110; 1 more
- Cxcr2: (TS20, RNase protection) PMID:10479460
- Klrg1: (TS17, RT-PCR) PMID:30301918
- Mrpl27: (TS11, RT-PCR) PMID:32987154
- Napepld: (TS19, RT-PCR) PMID:20837524; (TS21, RT-PCR) PMID:20837524
- Ctsq: (TS18, RT-PCR) PMID:30718289; (TS21, northern) PMID:11829493; 4 more
- Smarcd3: (TS10, RNA in situ) PMID:25296024
- Smad3: (TS15, RT-PCR) PMID:30718289
- C3: (TS15, immunohistochemistry) PMID:14670299; (TS17, immunohistochemistry) PMID:14670299; 1 more
- Mir465d: (TS11, RT-PCR) PMID:35677715
- Apob: (TS09, RT-PCR) PMID:9026532; (TS11, RT-PCR) PMID:9026532
- Ret: (TS20, northern) PMID:8306871
- Timp1: (TS19, RT-PCR) PMID:11988080; (TS21, RT-PCR) PMID:11988080; 1 more
- Afp: (TS13, immunohistochemistry) PMID:9502734; (TS15, RT-PCR) PMID:7624372; 1 more
- Icosl: (TS19, northern) PMID:10657606
- Bcor: (TS13, RNA in situ) PMID:17344103; (TS11, RNA in situ) PMID:17344103
- Apln: (TS09, RNA in situ) PMID:19574549
- Folr1: (TS26, RNase protection) PMID:9973545
- Lrat: (TS22, RT-PCR) PMID:18093970; (TS09, RT-PCR) PMID:18093970; 5 more
- Fut4: (TS13, immunohistochemistry) PMID:6113181
- Kdm5b: (TS07, RNA in situ) PMID:17302988
- Mrps27: (TS11, RT-PCR) PMID:32987154

Structure: extraembryonic component
Identifier: EMAPA:16042
Parent terms: part of mouse; part of conceptus; part of egg cylinder
Child terms with annotated genes: trophectoderm (807); extraembryonic endoderm (349); extraembryonic component cavity (24); extraembryonic ectoderm (229); amniotic fold (21); yolk sac (883); allantois (265); amnion (170); chorion (182); extraembryonic vascular system (66); umbilical cord (105); extraembryonic mesoderm (145); extraembryonic mesenchyme (174); chorioallantoic placenta (118); extraembryonic primitive streak (1)
